basipterygium
Danio rerio, ZFIN single-gene phenotypes, by affected structure or process

Endochondral bone that is paired and supports the pelvic fin. The basipterygium has a posteromedial process called the ischiac process (Wietzman 1962).

Identifier: ZFA:0000623
Synonyms: pelvic bone
Parent terms: is a endochondral bone; part of pelvic girdle
Aspect: zebrafish anatomy

Genes whose perturbation gives this phenotype (1):
- rspo2 (R-spondin 2): (hypoplastic) rspo2<js201/js201> ZDB-PUB-141203-53
